Organism: Gallus gallus
Source: Gene Ontology annotations
Aspect: biological process
Evidence codes: IEA electronic annotation

Genes annotated directly (2):
- TPR (translocated promoter region, nuclear basket protein): involved in, IEA
- CDK2 (cyclin dependent kinase 2): involved in, IEA

GO term: positive regulation of heterochromatin formation
Any process that activates or increases the frequency, rate or extent of heterochromatin formation.
Identifier: GO:0031453
Synonyms: positive regulation of heterochromatin assembly; up regulation of heterochromatin formation; up-regulation of heterochromatin formation; upregulation of heterochromatin formation
Parent terms: is a regulation of heterochromatin formation; is a positive regulation of cellular component biogenesis; is a positive regulation of heterochromatin organization
Regulates: positively regulates heterochromatin formation
